Organism: Mus musculus
Source: miEAA, miRPathDB GO Biological process mature

microRNAs (3):
- mmu-miR-1194
- mmu-miR-151-5p
- mmu-miR-1912-3p

microRNA set: regulation of store-operated calcium channel activity
